protein localization to plasma membrane
Gallus gallus, Gene Ontology annotations

A process in which a protein is transported to, or maintained in, a specific location in the plasma membrane.

Identifier: GO:0072659
Parent terms: is a protein localization to membrane; is a protein localization to cell periphery
Child terms with annotated genes: Golgi to plasma membrane protein transport (23); maintenance of protein location in plasma membrane (2); endosome to plasma membrane protein transport (10); protein transport from ciliary membrane to plasma membrane (2)
Aspect: biological process
Evidence codes: IBA biological aspect of ancestor; IEA electronic annotation; ISS sequence or structural similarity

Genes annotated directly (6):
- ZFYVE27 (zinc finger FYVE-type containing 27): involved in, IEA; IBA; ISS
- PALM (paralemmin): involved in, IEA; ISS PMID:9813098
- TESC (tescalcin): involved in, ISS; IBA
- RAB10 (RAB10, member RAS oncogene family): involved in, IEA; ISS
- FAM126A (family with sequence similarity 126 member A): involved in, ISS; IBA
- MYO5A (myosin VA): involved in, ISS

Genes annotated directly: involved in, IBA; IEA (11):
- ANK1 (ankyrin 1)
- ANK3 (ankyrin 3)
- EFR3B (EFR3 homolog B)
- LOC107049991 (EH domain-containing protein 2-like)
- PACS2 (phosphofurin acidic cluster sorting protein 2)
- PKP2 (plakophilin 2)
- RAMP3 (receptor activity modifying protein 3)
- SLC9A3R1 (SLC9A3 regulator 1)
- SPTBN1 (spectrin beta, non-erythrocytic 1)
- TTC7A (tetratricopeptide repeat domain 7A)
- ZDHHC7 (zinc finger DHHC-type containing 7)

Genes annotated directly: involved in, IEA (45):
FGF13, RDX, EMP2, GPR158, EXOC5, ROCK2, JUP, A0A8V0YXK2, PIGW, DLG1, PTCH1, ZDHHC22, MYO1F, HSP90B1, BSG, ZDHHC4, PPIL2, EPHA2, PLEKHF1, BAG4, MESDC2, ARF6, RAB34, ZDHHC2, ZDHHC5,
BLOC1S6, ATP1B1, ITGB1BP1, PKP3, GAK, A0A8V0YRI6, TMED2, TSPAN15, EZR, KAT2A, CD81, CDH1, PIP5K1A, INPP5K, ANK2, LRP6, GAS6, ACTN2, ATP1B3, RAB11A

Genes annotated directly: involved in, IBA (17):
PRKCZ, RBM44, C2CD5, EHD4, PRPH2, PDZK1P1, SLC9A3R2, PRAM1, EHD3, PRKCI, WDR72, FYB1, ZDHHC23, NHERF4, PRPH2L, MPP5, FYB2

Further genes annotated to more specific terms (31):
- AMN (amnion associated transmembrane protein)
- BLZF1 (basic leucine zipper nuclear factor 1)
- CCDC88A (coiled-coil domain containing 88A)
- GGA1 (golgi associated, gamma adaptin ear containing, ARF binding protein 1)
- GGA2 (golgi associated, gamma adaptin ear containing, ARF binding protein 2)
- GGA3 (golgi associated, gamma adaptin ear containing, ARF binding protein 3)
- GOLGA4 (golgin A4)
- GOLGA7 (golgin A7)
- GOLPH3 (golgi phosphoprotein 3)
- GOLPH3L (golgi phosphoprotein 3 like)
- GRIP1 (glutamate receptor interacting protein 1)
- GRIP2 (glutamate receptor interacting protein 2)
- KRT18 (keratin 18)
- LRRC7 (leucine rich repeat containing 7)
- NSF (N-ethylmaleimide sensitive factor, vesicle fusing ATPase)
- NSG1 (neuronal vesicle trafficking associated 1)
- OPTN (optineurin)
- PHAF1 (phagosome assembly factor 1)
- PREPL (prolyl endopeptidase-like)
- RAB11FIP3 (RAB11 family interacting protein 3)
- RAB26 (RAB26, member RAS oncogene family)
- RAB31 (RAB31, member RAS oncogene family)
- RAB7A (RAB7A, member RAS oncogene family)
- RILPL1 (Rab interacting lysosomal protein like 1)
- RILPL2 (Rab interacting lysosomal protein like 2)
- SCRIB (scribble planar cell polarity protein)
- SORL1 (sortilin related receptor 1)
- SYS1 (SYS1, golgi trafficking protein)
- TUSC5 (tumor suppressor candidate 5)
- VAMP7 (vesicle associated membrane protein 7)
- VPS35 (VPS35 retromer complex component)
